calcium-dependent ATPase activity
Dictyostelium discoideum, Gene Ontology annotations

Catalysis of the reaction: ATP + H2O = ADP + phosphate. This reaction requires the presence of calcium ion (Ca2+).

Identifier: GO:0030899
Parent terms: is a ATP-dependent activity
Aspect: molecular function
Evidence codes: IDA direct assay

Genes annotated directly (1):
- mhcA (myosin II heavy chain): enables, IDA PMID:7806571
